Organism: Canis lupus familiaris
Source: Gene Ontology annotations
Aspect: molecular function
Evidence codes: IBA biological aspect of ancestor; IEA electronic annotation

Genes annotated directly (1):
- CMAS (cytidine monophosphate N-acetylneuraminic acid synthetase): enables, IEA; IBA

GO term: N-acylneuraminate cytidylyltransferase activity
Catalysis of the reaction: CTP + N-acylneuraminate = diphosphate + CMP-N-acylneuraminate.
Identifier: GO:0008781
Synonyms: CTP:N-acylneuraminate cytidylyltransferase activity
Parent terms: is a cytidylyltransferase activity
